Curated gene-disease associations, Comparative Toxicogenomics Database
Organism: Homo sapiens

Male Infertility with Large-Headed, Multiflagellar, Polyploid Spermatozoa: AURKC (OMIM 243060)
Male Pseudohermaphroditism due to Deficiency of Testicular 17,20-Desmolase: AKR1C2 (OMIM 614279); AKR1C4 (OMIM 614279)
Malignant Hyperthermia: RYR1 (PMID 11695996, 14570802, 14708096, 16917943, 17707769)
Malignant hyperthermia susceptibility type 1: RYR1 (OMIM 145600)
Malignant hyperthermia susceptibility type 5: CACNA1S (OMIM 601887)
Malnutrition: CBS (PMID 16709328); MTHFR (PMID 16709328); MTR (PMID 16709328)
Malonic aciduria: ACSF3 (PMID 21841779); MLYCD (OMIM 248360)
Malpuech facial clefting syndrome: COLEC10 (OMIM 248340); COLEC11 (PMID 21258343); MASP1 (PMID 21258343)
Mandibular Diseases: MMP2 (PMID 19070762); ZMPSTE24 (PMID 12913070)
Mandibular Neoplasms: BRAF (PMID 24859340)
Mandibuloacral dysplasia with type A lipodystrophy: LMNA (PMID 12788894, 17848409, 19764019); MMP9 (PMID 18554282)
Mandibuloacral dysplasia with type B lipodystrophy: ZMPSTE24 (OMIM 608612)
Mandibulofacial Dysostosis: POLR1C (PMID 21131976); POLR1D (PMID 21131976); TCOF1 (PMID 16938878)
Mandibulofacial dysostosis, Treacher Collins type, autosomal recessive: POLR1C (OMIM 248390)
Mannose-Binding Protein Deficiency: MBL2 (OMIM 614372)
Maple Syrup Urine Disease: BCAT2 (PMID 14755340); BCKDHA (OMIM 248600); PPM1K (OMIM 615135)
Marden Walker like syndrome: SCARF2 (OMIM 600920)
Marden-Walker syndrome: PIEZO2 (OMIM 248700)
Marie Unna congenital hypotrichosis: HR (PMID 19122663); HRURF (OMIM 146550)
Marijuana Use: CNR1 (PMID 29294249); HTR2A (PMID 29294249)
Marles Greenberg Persaud syndrome: FREM1 (PMID 23221805)
Marshall syndrome: COL11A1 (PMID 9529347)
Marshall-Smith syndrome: NFIX (OMIM 602535)
Martin-Probst Deafness-Mental Retardation Syndrome: RAB40AL (PMID 22581972)
Martsolf syndrome: RAB3GAP2 (OMIM 212720)
Massive Hepatic Necrosis: PANX1 (PMID 29246445); PRKDC (PMID 21224054)
Mastitis: CXCR2 (PMID 16041010)
Mastocytosis: FOXF1 (PMID 18421012); KIT (OMIM 154800)
Mastocytosis, Cutaneous: KITL (PMID 20559008)
Mastocytosis, Systemic: HMOX1 (PMID 17420286); KIT (PMID 16597595)
Maternally Inherited Leigh Syndrome: ATP6 (PMID 27129022)
Maturity-Onset Diabetes Of The Young, Type 9: PAX4 (OMIM 612225)
Maturity-Onset Diabetes of the Young, Type 1: HNF4A (PMID 21115832)
Maturity-Onset Diabetes of the Young, Type 2: GCK (PMID 21115832)
Maturity-Onset Diabetes of the Young, Type 3: HNF1A (PMID 29753610)
Maturity-Onset Diabetes of the Young, Type 4: PDX1 (PMID 21115832)
Maturity-Onset Diabetes of the Young, Type 7: KLF11 (OMIM 610508)
Maturity-Onset Diabetes of the Young, Type 8, with Exocrine Dysfunction: CEL (OMIM 609812)
Maxillary Diseases: MMP2 (PMID 19070762)
Maxillary Neoplasms: SMO (PMID 24859340)
